Organism: Escherichia coli K-12
Source: Gene Ontology annotations
Aspect: molecular function
Evidence codes: IBA biological aspect of ancestor; IDA direct assay; IEA electronic annotation

Genes annotated directly (4):
- tolC: enables, IDA PMID:15465872
- yfeO (putative transport protein YfeO): enables, IEA
- ompF (outer membrane porin F): enables, IDA PMID:15465872; IDA PMID:2580824
- ynaI: enables, IBA

Further genes annotated to more specific terms (33):
tisB, trkH, trkA, atpA, motA, ydfJ, motB, mscM, yrbG, atpC, atpF, atpG, ybhL, atpB, trkG, mscK, kch, fliI, glnH, artI, atpH, atpD, mscS, atpE, mscL,
crcB, yneE, ybiO, artJ, clcB, ybdG, yccA, tcyJ

GO term: monoatomic ion channel activity
Enables the facilitated diffusion of a monoatomic ion (by an energy-independent process) by passage through a transmembrane aqueous pore or channel without evidence for a carrier-mediated mechanism. May be either selective (it enables passage of a specific ion only) or non-selective (it enables passage of two or more ions of same charge but different size).
Identifier: GO:0005216
Parent terms: is a monoatomic ion transmembrane transporter activity; is a channel activity
Child terms with annotated genes: voltage-gated monoatomic ion channel activity (2); monoatomic anion channel activity (4); monoatomic cation channel activity (19); mechanosensitive monoatomic ion channel activity (7); ligand-gated monoatomic ion channel activity (4)
